# Lmnb1

Organism: Mus musculus
Source: miEAA, TransmiR Transcription factors precursor

microRNAs (1):
- mmu-mir-702
